Organism: Homo sapiens
Source: Harmonizome dataset HMDB Metabolites of Enzymes
Set type: metabolite
Association: protein-metabolite associations by manual literature curation
Measurement: association by literature curation

Genes (34):
APOA1, APOA4, APOA5, APOB, APOC3, APOE, CD36, CEL, CES1, CETP, CPT1A, CPT1B, CPT2, DGAT1, DGAT2, LIPA, LIPC, LIPE, LIPF, LIPG, LPL, MGLL, MOGAT1, MOGAT2, MOGAT3,
MTTP, P4HB, PLB1, PNLIP, PNLIPRP1, PNLIPRP2, PNPLA3, PNPLA4, SLC27A1

Gene list: TG(20:4(5Z,8Z,11Z,14Z)/o-18:0/20:5(5Z,8Z,11Z,14Z,17Z))
Link: http://www.hmdb.ca/metabolites/HMDB54338
